Gene set: Influenza A virus (A/Korea/426/1968(H2N2)) PB1-F2 protein (gene: PB1-F2)
Species: Homo sapiens
Database: Enrichr library Virus-Host PPI P-HIPSTer 2020
Set type: human proteins that interact, or are predicted to interact, with a virus or viral protein
Resource: http://phipster.org/

Genes (50):
- ACTN1 (actinin alpha 1)
- ALOX5AP (arachidonate 5-lipoxygenase activating protein)
- ANXA8L1 (annexin A8 like 1)
- APC (APC regulator of Wnt signaling pathway)
- ARRB2 (arrestin beta 2)
- ATM (ATM serine/threonine kinase)
- ATP1B1 (ATPase Na+/K+ transporting subunit beta 1)
- BAG1 (BAG cochaperone 1)
- BAG3 (BAG cochaperone 3)
- BRCA1 (BRCA1 DNA repair associated)
- CALM1 (calmodulin 1)
- CASS4 (Cas scaffold protein family member 4)
- CDK2 (cyclin dependent kinase 2)
- CHRM3 (cholinergic receptor muscarinic 3)
- CSNK2A1 (casein kinase 2 alpha 1)
- CTNNB1 (catenin beta 1)
- EP300 (EP300 lysine acetyltransferase)
- EZR (ezrin)
- GRB2 (growth factor receptor bound protein 2)
- GRK2 (G protein-coupled receptor kinase 2)
- GSK3B (glycogen synthase kinase 3 beta)
- H2BC21 (H2B clustered histone 21)
- IQCF3 (IQ motif containing F3)
- IQCF5 (IQ motif containing F5)
- MAFG (MAF bZIP transcription factor G)
- MSN (moesin)
- PPP1R2B (PPP1R2 family member B)
- PXN (paxillin)
- RGS9 (regulator of G protein signaling 9)
- SEC61G (SEC61 translocon subunit gamma)
- SMAD3 (SMAD family member 3)
- SPTBN1 (spectrin beta, non-erythrocytic 1)
- SQSTM1 (sequestosome 1)
- SRC (SRC proto-oncogene, non-receptor tyrosine kinase)
- STAT1 (signal transducer and activator of transcription 1)
- STAT3 (signal transducer and activator of transcription 3)
- STK32A (serine/threonine kinase 32A)
- STMN4 (stathmin 4)
- STX1B (syntaxin 1B)
- TNFRSF1A (TNF receptor superfamily member 1A)
- TP53 (tumor protein p53)
- TRIB3 (tribbles pseudokinase 3)
- TUBB (tubulin beta class I)
- UBC (ubiquitin C)
- UBD (ubiquitin like modifier D)
- VCAM1 (vascular cell adhesion molecule 1)
- VPS28 (VPS28 subunit of ESCRT-I)
- YWHAE (tyrosine 3-monooxygenase/tryptophan 5-monooxygenase activation protein epsilon)
- YWHAQ (tyrosine 3-monooxygenase/tryptophan 5-monooxygenase activation protein theta)
- YWHAZ (tyrosine 3-monooxygenase/tryptophan 5-monooxygenase activation protein zeta)
